Organism: Bos taurus
Source: Gene Ontology annotations
Aspect: cellular component
Evidence codes: IEA electronic annotation

Genes annotated directly (1):
- KCNQ1 (potassium voltage-gated channel subfamily Q member 1): is active in, IEA

GO term: basolateral part of cell
The region of a cell situated by the cell sides which interface adjacent cells and near the base. Often used in reference to animal polarized epithelial cells.
Identifier: GO:1990794
Parent terms: is a cellular anatomical structure; part of basal part of cell; part of lateral part of cell
